RP4-800J21.3
Homo sapiens, miEAA, NPInter mature

microRNAs (5):
hsa-miR-665, hsa-miR-129-5p, hsa-miR-138-2-3p, hsa-miR-324-3p, hsa-miR-346
